# CTC-338M12.2

Organism: Homo sapiens
Source: miEAA, NPInter mature

microRNAs (1):
- hsa-miR-338-3p
